Organism: Rattus norvegicus
Source: Alliance of Genome Resources disease annotations
Evidence codes: IEA electronic annotation

Associated genes (1):
- Plod1 (procollagen-lysine, 2-oxoglutarate 5-dioxygenase 1): implicated via orthology, IEA based on PLOD1 (Hsa)

Disease: Ehlers-Danlos syndrome kyphoscoliotic type 1
An Ehlers-Danlos syndrome that is characterized by severe muscle hypotonia at birth, generalized joint laxity, scoliosis at birth, and scleral fragility and rupture of the ocular globe and that has material basis in homozygous or compound heterozygous mutation in the gene encoding lysyl hydroxylase (PLOD1) on chromosome 1p36.
Identifier: DOID:0080734
Synonyms: cerebral gigantism nevo type; EDS6; EDS6A; EDS VI; Ehlers-Danlos syndrome, hydroxylysine-deficient; Ehlers-Danlos syndrome, kyphoscoliotic type
Parent terms: is a autosomal recessive disease; is a Ehlers-Danlos syndrome
